microRNA set: HOXB9
Species: Homo sapiens
Database: miEAA, NPInter mature

microRNAs (51):
- hsa-miR-375-3p
- hsa-miR-523-3p
- hsa-miR-548x-3p
- hsa-miR-196b-3p
- hsa-miR-519c-3p
- hsa-miR-518f-3p
- hsa-miR-522-3p
- hsa-miR-2115-3p
- hsa-miR-519a-3p
- hsa-miR-4273
- hsa-miR-548q
- hsa-miR-1323
- hsa-miR-759
- hsa-miR-4286
- hsa-miR-539-5p
- hsa-miR-330-3p
- hsa-miR-1281
- hsa-miR-1236-3p
- hsa-miR-16-2-3p
- hsa-miR-890
- hsa-miR-182-3p
- hsa-miR-3173-3p
- hsa-miR-26b-3p
- hsa-miR-520c-3p
- hsa-miR-548p
- hsa-miR-495-3p
- hsa-miR-526a-5p
- hsa-miR-519b-3p
- hsa-miR-141-3p
- hsa-miR-1321
- hsa-miR-1912-3p
- hsa-miR-130a-3p
- hsa-miR-548o-3p
- hsa-miR-618
- hsa-miR-139-3p
- hsa-miR-518d-3p
- hsa-miR-22-3p
- hsa-miR-551b-3p
- hsa-miR-519e-3p
- hsa-miR-186-3p
- hsa-miR-138-2-3p
- hsa-miR-515-3p
- hsa-miR-570-3p
- hsa-miR-378a-3p
- hsa-miR-518e-3p
- hsa-miR-2116-3p
- hsa-miR-607
- hsa-miR-3065-3p
- hsa-miR-4290
- hsa-miR-1253
- hsa-miR-129-2-3p
